# PMC3155287__F1

Organism: Homo sapiens
Source: Harmonizome dataset PFOCR Pathway Figure Associations 2023
Set type: pathway

Autophagy regulation (Pathway Figure Optical Character Recognition, )

Genes (7):
- MLST8 (MTOR associated protein MLST8)
- TSC2 (TSC complex subunit 2)
- RAF1 (Raf-1 proto-oncogene, serine/threonine kinase)
- TSC1 (TSC complex subunit 1)
- PTEN (phosphatase and tensin homolog)
- MTOR (mechanistic target of rapamycin kinase)
- RHEB (Ras homolog, mTORC1 binding)

Study: PMC3155287
Link: https://pfocr.wikipathways.org/figures/PMC3155287__F1.html
